MP_ABNORMAL_SPERM_MIDPIECE_MORPHOLOGY
Mus musculus, MSigDB 2026.2.Mm, Mammalian Phenotype Ontology

any structural anomaly of the highly organized segment of the sperm flagellum which begins at the connecting piece and is characterized by the presence of 9 outer dense fibers (ODFs) that lie outside each of the 9 outer axonemal microtubule doublets and by a sheath of mitochondria that encloses the ODFs and the axoneme; the midpiece terminates about one-fourth of the way down the sperm flagellum at the annulus, which marks the beginning of the principal piece

Exact source: MP:0009831

Members (137):
Acrbp Actl7b Agbl5 Agfg1 Akap4 Arl2bp Armc12 Atat1 AU040320 Baz1a Bcorl1 Bmi1 Brdt Brwd1 Cabs1 Cby3 Ccdc159 Ccdc183 Ccdc188 Ccdc38 Ccdc62 Ccnyl1 Cdk16 Cep78 Cetn1
Cfap119 Cfap157 Cfap44 Cfap52 Cfap65 Cfap69 Cfap91 Cibar1 Cmtm4 Cnbd2 Cnot7 Cox7b2 Ct55 Dcaf17 Ddhd1 Dlec1 Dnah10 Dnah2 Dnah8 Dpy19l2 Drc7 Eno4 Fam170a Fam50b Fbxo24
Fsip1 Galnt3 Gk2 Golga2 Gopc Gorasp2 Gpx4 Gsk3a Guf1 Gykl1 Henmt1 Ica1l Iqch Katnal2 Kcng4 Kpna2 Lancl1 Lrp8 Lrrc46 Mff Mfsd14a Misfa Mns1 Morn2 Mtmr14
Ncoa5 Nectin2 Nsun7 Nup210l Odf1 Odf2 Osbp2 Pdcl2 Pfn3 Pfn4 Pick1 Pip5k1a Pla2g3 Pmfbp1 Poc1b Ppp1cc Ppp3cc Ppp3r2 Prm2 Prss50 Prss55 Qrich2 Rpl39l Rsph6a Rxrb
Sec23ip Selenop Septin12 Septin4 Slc22a14 Slc26a8 Slc9a8 Slirp Smap2 Spag6l Spata33 Spata6 Spef2 Spem2 Sun3 Sypl1 Taldo1 Tbc1d21 Tekt4 Tex44 Tmem225 Tmf1 Tmprss12 Tnp2 Tpte
Tsks Tssk3 Tssk4 Ttc21a Ttc29 Ttll1 Tulp2 Tysnd1 Ube2b Vdac3 Vps13a Zfy2
